Slc15a4
Mus musculus, miEAA, NPInter mature

microRNAs (15):
mmu-miR-15a-3p, mmu-miR-15b-3p, mmu-miR-16-1-3p, mmu-miR-1906, mmu-miR-1907, mmu-miR-1933-3p, mmu-miR-195a-5p, mmu-miR-24-1-5p, mmu-miR-322-3p, mmu-miR-483-3p, mmu-miR-497a-5p, mmu-miR-6240, mmu-miR-677-5p, mmu-miR-693-3p, mmu-miR-709
